Organism: Homo sapiens
Source: DGIdb

Targets (10):
- EHMT2 (euchromatic histone lysine methyltransferase 2): DTC
- FEN1 (flap structure-specific endonuclease 1): DTC
- MAPT (microtubule associated protein tau): DTC
- POLB (DNA polymerase beta): DTC
- POLI (DNA polymerase iota): DTC
- POLK (DNA polymerase kappa): DTC
- RACGAP1 (Rac GTPase activating protein 1): DTC
- SUMO1 (small ubiquitin like modifier 1): DTC
- TMPRSS15 (transmembrane serine protease 15): DTC
- UBE2N (ubiquitin conjugating enzyme E2 N): DTC

Compound: NSC-60340
